Organism: Caenorhabditis elegans
Source: WormEnrichr library Coexpression Predicted GO Biological Process 2018
Set type: genes predicted for the term from their co-expression with genes already linked to it

Genes (199):
aagr-1, aagr-2, aat-4, abhd-3.2, AC3.5, acl-7, acox-1.2, acox-1.4, acox-1.6, acs-1, act-5, adt-2, aex-1, alp-1, aman-3, amt-4, apy-1, asb-2, asg-2, asm-2, asp-2, asp-3, asp-4, asp-5, B0303.11,
bar-1, bas-1, bcat-1, bckd-1B, bli-3, bre-1, C01B10.3, C04E12.4, C14H10.3, C18B2.5, C26B9.5, C26C6.9, C31H5.6, C38H2.2, C45E5.1, C55A6.7, catp-3, catp-5, catp-7, cbl-1, cdf-2, cdr-2, cept-1, cln-3.1, cnnm-2,
cpr-5, cpz-2, csq-1, cth-2, ctl-2, ctsa-1.1, ctsa-1.2, ctsa-2, ctsa-3.1, ctsa-4.1, cyp-33C7, cyp-33C9, cyp-33E2, cyp-34A8, cyp-35A2, daf-22, dhcr-24, dhp-1, dhs-28, dpyd-1, ech-5, ech-7, elo-2, elo-5, elo-6,
ets-4, F07A11.5, F09E5.3, F11F1.1, F32H5.1, F35C8.5, F35F10.1, F56F10.1, fat-6, fbl-1, fbp-1, fshr-1, fut-8, gas-1, gba-1, gba-4, gcp-2.1, glna-2, gly-5, gob-1, got-1.2, gpd-2, gpd-3, grd-3, grd-5,
gsnl-1, gst-10, gst-42, gta-1, haao-1, hacl-1, haf-4, haf-9, haly-1, hgo-1, hpd-1, inx-16, itr-1, K02F3.2, K07E3.4, K08D8.5, K12H4.7, kin-15, kin-16, klf-1, kmo-1, kynu-1, ldp-1, lev-11, lfe-2,
lipl-5, mans-2, mlc-1, mlt-7, mrp-1, mrp-3, mxl-3, ncr-1, nekl-2, nekl-3, nhr-8, nhr-80, nhx-2, nhx-3, nrf-5, nspg-6, oatr-1, osm-11, pah-1, pbo-4, pck-2, pcp-1, pcp-2, pcp-3, pept-3,
pgm-1, pgp-11, pgp-3, pmt-1, pmt-2, prdh-1, pyk-2, qdpr-1, R07E3.1, R08F11.1, R09F10.1, R102.4, R11F4.1, rhr-1, sek-4, slc-36.2, slc-9B.2, sma-10, sma-5, smp-2, snf-3, spl-1, sptl-1, srdh-1, srp-6,
strt-10, swt-3, T04B8.5, T16G12.1, tdo-2, tmem-135, tnt-2, tpi-1, trak-1, txt-11, unc-27, vha-16, vha-20, vha-5, vha-6, W02B12.1, Y16B4A.2, Y32F6A.4, Y32F6B.1, Y38F2AR.12, Y47G6A.5, Y7A5A.1, zipt-13, zipt-2.1

Set: tryptophan catabolic process (GO:0006569)
